dendritic spine cytoplasm (GO:0061846)
Mus musculus, miEAA, GO Annotations indirect mature

microRNAs (4):
- mmu-miR-1958
- mmu-miR-15a-5p
- mmu-miR-743b-5p
- mmu-miR-5101
